# AACGGAA

Organism: Gallus gallus
Source: miEAA, miRBase Seed family mature

microRNAs (1):
- gga-miR-191-5p
